Organism: Mus musculus
Source: Mouse Genome Informatics, Mammalian Phenotype annotations of single-gene genotypes

Genes whose perturbation gives this phenotype (15):
- Cyp26b1 (cytochrome P450, family 26, subfamily b, polypeptide 1): Cyp26b1<tm1Hmd>/Cyp26b1<tm1Hmd> PMID:15030763
- Dh (dominant hemimelia): Dh/Dh PMID:14444358
- Gy (gyro deletion region): Gy/Y PMID:15029877; Gy/Gy<+> PMID:15029877
- Hoxd12 (homeobox D12): Hoxd12<m1Hsj>/Hoxd12<m1Hsj> PMID:19108020
- Pbx4 (pre B cell leukemia homeobox 4): Pbx4<em2Hncs>/Pbx4<em2Hncs> PMID:38230761
- Pcsk5 (proprotein convertase subtilisin/kexin type 5): Pcsk5<vcc>/Pcsk5<vcc> PMID:18519639
- Phex (phosphate regulating endopeptidase homolog, X-linked): Phex<Hyp-2J>/Y PMID:15029877; Phex<Hyp-2J>/Phex<+> PMID:15029877; Phex<Hyp-Duk>/Y PMID:15029877; 9 more
- Pitx1 (paired-like homeodomain transcription factor 1): Pitx1<tm1Jdr>/Pitx1<tm1Jdr> PMID:10101115; Pitx1<tm1Rsd>/Pitx1<tm1Rsd> PMID:10049363
- Rgsc216: Rgsc216/Rgsc216<+>
- Ripk4 (receptor-interacting serine-threonine kinase 4): Ripk4<tm1Pmh>/Ripk4<tm1Pmh> PMID:12194825
- Rspo2 (R-spondin 2): Rspo2<ftls>/Rspo2<ftls> PMID:22610508
- Satb2 (special AT-rich sequence binding protein 2): Satb2<tm1Rug>/Satb2<tm1Rug> PMID:16751105
- Tbx3 (T-box 3): Tbx3<tm1Jcib>/Tbx3<tm1Jcib> PMID:17460765
- Tnni2 (troponin I, skeletal, fast 2): Tnni2<tm1Sgao>/Tnni2<+> PMID:25340332
- Zbtb16 (zinc finger and BTB domain containing 16): Zbtb16<tm1Ppp>/Zbtb16<tm1Ppp> PMID:10835630; Zbtb16<pnky>/Zbtb16<pnky>

Phenotype: short hindlimb
reduced average length of the hindlimbs
Identifier: MP:0014322
Synonyms: decreased hindlimb length; reduced hindlimb length; short hindlimbs
Parent terms: is a short limbs; is a abnormal hindlimb morphology
